DMPK
Homo sapiens, Harmonizome dataset Pathway Commons Protein-Protein Interactions

dystrophia myotonica-protein kinase. The protein encoded by this gene is a serine-threonine kinase that is closely related to other kinases that interact with members of the Rho family of small GTPases. Substrates for this enzyme include myogenin, the beta-subunit of the L-type calcium channels, and phospholemman. The 3' untranslated region of this gene contains 5-37 copies of a CTG trinucleotide repeat. Expansion of this unstable motif to 50-5,000 copies causes myotonic dystrophy type I, which increases in severity with increasing repeat element copy number. Repeat expansion is associated with condensation of local chromatin structure that disrupts the expression of genes in this region. Several alternatively spliced transcript variants of this gene have been described, but the full-length nature of some of these variants has not been determined. [provided by RefSeq, Jul 2008] (NCBI Entrez Gene Database, 1760)

Link: http://www.ncbi.nlm.nih.gov/gene/1760
Set type: interacting protein
Association: protein-protein associations from low-throughput or high-throughput protein-protein interaction data
Measurement: association by data aggregation

Genes (25):
ANXA7, ATN1, ATXN1, CELF1, FXYD1, GABARAP, GEMIN4, HOXA2, HSP90AA1, HSP90AB1, HSPB2, LGR4, PIN1, PLN, PPP1R12A, RAC1, RAF1, RARG, RPS10, SMN2, SP1, SRF, TK1, UBC, UBQLN4
